WAY-385531
Homo sapiens, Probes & Drugs

Targets (5):
- ALDH1A1 (aldehyde dehydrogenase 1 family member A1): biochemical pActivity 4.6
- GLA (galactosidase alpha): biochemical pActivity 4.6
- HPGD (15-hydroxyprostaglandin dehydrogenase): biochemical pActivity 4.65
- KDM4E (lysine demethylase 4E): biochemical pActivity 4.55
- MAPT (microtubule associated protein tau): biochemical pActivity 4.55
